Organism: Danio rerio
Source: ZFIN single-gene phenotypes, by affected structure or process
Aspect: biological process

Genes whose perturbation gives this phenotype (10):
- unc45b (unc-45 myosin chaperone B): (process quality) unc45b<sb60/sb60> ZDB-PUB-191024-6
- hel: (process quality) hel<tg287/tg287> ZDB-PUB-191024-6
- smyd1b (SET and MYND domain containing 1b): (process quality) smyd1b<tm123a/tm123a> ZDB-PUB-191024-6
- gli2a (GLI family zinc finger 2a): (arrested) gli2a<ty119/ty119> ZDB-PUB-010416-5
- vangl2 (VANGL planar cell polarity protein 2): (disrupted) vangl2<m209/m209> ZDB-PUB-070920-4
- tnnt2c (troponin T2c, cardiac): (disrupted) WT + MO1-tnnt2c ZDB-PUB-110124-2
- obscnb (obscurin, cytoskeletal calmodulin and titin-interacting RhoGEF b): (disrupted) EKW + MO2-obscnb ZDB-PUB-060623-5
- gpc4 (glypican 4): (disrupted) gpc4<m119/m119> ZDB-PUB-070920-4
- fxr1 (FMR1 autosomal homolog 1): (disrupted) WT + MO1-fxr1 ZDB-PUB-090807-7
- tnni2a.4 (troponin I type 2a (skeletal, fast), tandem duplicate 4): (disrupted) tnni2a.4<sa58/sa58> ZDB-PUB-110124-2

Further genes annotated to more specific terms (73):
- actn2b (actinin, alpha 2b)
- ambra1a (autophagy and beclin 1 regulator 1a)
- ambra1b (autophagy and beclin 1 regulator 1b)
- bmp2b (bone morphogenetic protein 2b)
- boc (BOC cell adhesion associated, oncogene regulated)
- buf
- cbfb (core-binding factor subunit beta)
- cert1a (ceramide transporter 1a)
- chrnd (cholinergic receptor nicotinic delta subunit)
- cmlc1 (cardiac myosin light chain-1)
- ctsd (cathepsin D)
- cxcr4a (C-X-C motif chemokine receptor 4a)
- dag1 (dystroglycan 1)
- dld (deltaD)
- dmd (dystrophin)
- dpf3 (double PHD fingers 3)
- dus
- f11r.1 (F11 receptor, tandem duplicate 1)
- fapz
- flii (FLII actin remodeling protein)
- flncb (filamin C, gamma b (actin binding protein 280))
- fub
- gjd6 (gap junction protein delta 6)
- hem
- hsp90aa1.1 (heat shock protein 90 alpha family class A member 1, tandem duplicate 1)
- hspb7 (heat shock protein family B (small) member 7)
- hspg2 (heparan sulfate proteoglycan 2)
- inpp5ka (inositol polyphosphate-5-phosphatase Ka)
- lama2 (laminin subunit alpha 2)
- lamb1a (laminin subunit beta 1a)
- lamc1 (laminin subunit gamma 1)
- lmod3 (leiomodin 3 (fetal))
- lnc.lemp (lncRNA encoded micropeptide)
- mah
- mef2aa (myocyte enhancer factor 2aa)
- mef2ca (myocyte enhancer factor 2ca)
- mylk3 (myosin light chain kinase 3)
- mymk (myomaker, myoblast fusion factor)
- myo18b (myosin XVIIIB)
- myod1 (myogenic differentiation 1)
- naca (nascent polypeptide associated complex subunit alpha)
- nfixa (nuclear factor I/Xa)
- ninj1 (ninjurin 1)
- nphs1 (NPHS1 adhesion molecule, nephrin)
- nup210 (nucleoporin 210)
- orai1b (ORAI calcium release-activated calcium modulator 1b)
- popdc2 (popeye domain cAMP effector 2)
- rbm24a (RNA binding motif protein 24a)
- ruz
- selenon (selenoprotein N)
- shha (sonic hedgehog signaling molecule a)
- sil1 (SIL1 nucleotide exchange factor)
- six1b (SIX homeobox 1b)
- sky
- slp
- slw
- smyd1a (SET and MYND domain containing 1a)
- smyd2a (SET and MYND domain containing 2a)
- sne
- tm4sf5 (transmembrane 4 L six family member 5)
- tmod4 (tropomodulin 4 (muscle))
- tnnc1a (troponin C type 1a (slow))
- ttn.1 (titin, tandem duplicate 1)
- ttn.2 (titin, tandem duplicate 2)
- tur
- unm_tb222c
- unm_te252
- unm_tg248c
- unm_tj254
- unm_tm271b
- unm_tt254b
- unm_tu254
- washc4 (WASH complex subunit 4)

Phenotype: striated muscle cell development
The process whose specific outcome is the progression of a striated muscle cell over time, from its formation to the mature structure. Striated muscle cells contain fibers that are divided by transverse bands into striations, and cardiac and skeletal muscle are types of striated muscle.
Identifier: GO:0055002
Parent terms: is a muscle cell development; part of striated muscle cell differentiation
Child terms with annotated genes: myotube cell development (42); myofibril assembly (41); cardiac muscle cell development (6)
